Organism: Rattus norvegicus
Source: MSigDB C2, Enrichment Map gene sets
Note: members projected from human orthologs

Genes (4):
- Plcb1 (phospholipase C beta 1)
- Gnaq (G protein subunit alpha q)
- Htr2c (5-hydroxytryptamine receptor 2C)
- Chrm1 (cholinergic receptor, muscarinic 1)

Pathway: BIOCARTA_TUBBY_PATHWAY
